Prostate stem cell antigen (PSCA)
Therapeutic Target Database, clinical trial target

Gene: PSCA
Synonyms: UNQ206/PRO232
Function: Has a cell-proliferation inhibition activity in vitro. May be involved in the regulation of cell proliferation.

Drugs by highest clinical status
Phase 2: Anti-PSCA mab (modulator)
Phase 1/2: BPX-601 (car-t-cell-therapy)
Phase 1: CAR-T Cells targeting PSCA (car-t-cell-therapy); CAR-T cells targeting PSCA (car-t-cell-therapy); GEM3PSCA; MB-105
